Synaptic term: postsynaptic specialization membrane
Species: Homo sapiens
Database: SynGO
GO term: GO:0099634

Annotated genes (2):
- HSPA8 (heat shock protein family A (Hsp70) member 8): PMID 21209184 (intacttissue, em, antibody)
- RAPSN (receptor associated protein of the synapse): PMID 27225759 (intacttissue, cultneuron, confocal, overexpression)
